# Pyogenic Granuloma Of Skin

Organism: Homo sapiens
Source: Harmonizome dataset DisGeNET Gene-Disease Associations
Set type: disease
Association: gene-disease associations curated from genetic association studies
Measurement: genetic association by data aggregation from genome-wide association and other genetic association studies

Genes (10):
- BRAF (B-Raf proto-oncogene, serine/threonine kinase)
- C5AR1 (complement C5a receptor 1)
- EPHB2 (EPH receptor B2)
- FLT4 (fms related receptor tyrosine kinase 4)
- GNA14 (G protein subunit alpha 14)
- GNAQ (G protein subunit alpha q)
- IGF2 (insulin like growth factor 2)
- IL6 (interleukin 6)
- KDR (kinase insert domain receptor)
- MAPK1 (mitogen-activated protein kinase 1)

Link: https://www.disgenet.org/browser/0/1/0/C0263218
